Organism: Homo sapiens
Source: DSigDB
Evidence: PubChem bioassay activity

Targets (4):
- AHR (aryl hydrocarbon receptor): Potency 10.5909 uM; AhR Potency (uM) 16.7855 uM
- ESR1 (estrogen receptor 1): Potency 9.4392 uM; ER Potency (uM) 13.3332 uM
- GAPDH (glyceraldehyde-3-phosphate dehydrogenase)
- TDP1 (tyrosyl-DNA phosphodiesterase 1): Potency 23.1093 uM; Potency 23.715 uM; Potency 26.6086 uM

Compound: menatetrenone
